MP_SKELETAL_MUSCLE_INTERSTITIAL_FIBROSIS
Mus musculus, MSigDB 2026.2.Mm, Mammalian Phenotype Ontology

formation of fibrous tissue within the interstices of skeletal muscle as a result of repair or a reactive process

Exact source: MP:0003851

Members (7):
- Ighmbp2 (immunoglobulin mu DNA binding protein 2)
- Syt7 (synaptotagmin VII)
- Lama2 (laminin, alpha 2)
- Mbnl2 (muscleblind like splicing factor 2)
- Col6a3 (collagen, type VI, alpha 3)
- Mmp14 (matrix metallopeptidase 14 (membrane-inserted))
- Sgcg (sarcoglycan, gamma (dystrophin-associated glycoprotein))
